# S-methyl-5-thioadenosine phosphorylase activity

Organism: Sus scrofa
Source: Gene Ontology annotations
Aspect: molecular function
Evidence codes: IBA biological aspect of ancestor; IEA electronic annotation

Catalysis of the reaction: 5'-methylthioadenosine + phosphate = adenine + 5-methylthio-D-ribose 1-phosphate.

Genes annotated directly (2):
- LACC1 (laccase domain containing 1): enables, IEA; IBA
- MTAP (methylthioadenosine phosphorylase): enables, IEA; IBA

Identifier: GO:0017061
Synonyms: 5'-methylthioadenosine phosphorylase activity
Parent terms: is a purine-nucleoside phosphorylase activity
